Organism: Mus musculus
Source: Gene Ontology annotations
Aspect: biological process
Evidence codes: IMP mutant phenotype

Genes annotated directly (1):
- Pjvk (pejvakin): involved in, IMP PMID:30936319

Further genes annotated to more specific terms (3):
- Map2k4 (mitogen-activated protein kinase kinase 4)
- Pdcd10 (programmed cell death 10)
- Stk25 (serine/threonine kinase 25 (yeast))

GO term: programmed cell death in response to reactive oxygen species
Cell death resulting from activation of endogenous cellular processes and occurring as a result of a reactive oxygen species stimulus. Reactive oxygen species include singlet oxygen, superoxide, and oxygen free radicals.
Identifier: GO:0097468
Synonyms: PCD in response to reactive oxygen species; reactive oxygen species-mediated PCD; reactive oxygen species-mediated programmed cell death
Parent terms: is a programmed cell death; part of cellular response to reactive oxygen species
Child terms with annotated genes: hydrogen peroxide-mediated programmed cell death (3)
